Relations of Homo sapiens SKAP2 in MSigDB transcription factor motif sets, through Pathway Commons

SKAP2 has its expression controlled by ETS2; KAT2B; LEF1; SP1; STAT6.